SMARCD1
Homo sapiens, Harmonizome dataset MSigDB Cancer Gene Co-expression Modules

SWI/SNF related, matrix associated, actin dependent regulator of chromatin, subfamily d, member 1. The protein encoded by this gene is a member of the SWI/SNF family of proteins, whose members display helicase and ATPase activities and which are thought to regulate transcription of certain genes by altering the chromatin structure around those genes. The encoded protein is part of the large ATP-dependent chromatin remodeling complex SNF/SWI and has sequence similarity to the yeast Swp73 protein. Two transcript variants encoding different isoforms have been found for this gene. [provided by RefSeq, Jul 2008] (NCBI Entrez Gene Database, 6602)

Link: http://www.broadinstitute.org/gsea/msigdb/cards/GCM_SMARCD1
Set type: co-expressed gene
Association: gene-gene associations by co-expression of genes across collections of microarray samples
Measurement: gene expression by microarray or RNA-seq

Genes (104):
AAMP, AANAT, ABCC1, ADCYAP1, ADORA2A, AGER, APOC3, ASMT, AVPR1B, BCAT2, BNIP1, CCR9, CD8B, CENPI, CHIC1, CLCN1, CLCN7, COL14A1, COX10, CSN3, CSPG4, CYP2F1, DGCR6, DPF2, DRD1,
DRG2, DTX2P1-UPK3BP1-PMS2P11, EBI3, EFNA3, ERCC4, FANCC, FCGR2A, FEV, FUT2, FUT5, GCM1, GH2, GJA5, GPER1, GPR3, GPR31, GRM4, GSTZ1, HMGA2, HNRNPL, HTR1E, IDUA, IFNA21, KRT32, KRT35,
L1CAM, LYST, MADD, MICB, MPP2, MVK, MYBPC2, NDUFA1, NEFL, ODF1, PDE6B, PDE6G, PEX5, PLK1, PNMT, PRKAG1, PRKCG, PSG7, PTPN5, PTPRU, RABGGTA, RENBP, RING1, SCAF11, SCNN1G,
SIRPB1, SLC14A2, SLC16A1, SLC17A2, SLC18A1, SLC2A4, SLC30A3, SMARCD1, SMARCD2, SUPT4H1, TAF1, TAF11, TBXA2R, TCF20, TFE3, TH, TIMM17A, TMEM106A, TMEM94, TRIM15, TRIP13, TTF1, VAV1, VPS72, WAS,
ZNF132, ZNF134, ZNF76, ZNF8
